# GO0051223 regulation of protein transport

Organism: Mus musculus
Source: miEAA, miRWalk GO mature

microRNAs (7):
mmu-miR-124-3p, mmu-miR-155-5p, mmu-miR-190a-5p, mmu-miR-24-3p, mmu-miR-301b-3p, mmu-miR-362-5p, mmu-miR-7b-5p
